Organism: Homo sapiens
Source: UniBind robust binding sites (part 1 of 4)
Method: ChIP-seq peaks with a well-placed motif match, within 1000 bases of a transcription start site; from most of the collection's experiments

Genes with a site, most supported first (8903):
MTND2P28, MTND1P23, SAMD11, GNB1, ACOT7, AL359881.2, Y_RNA, RPL7P11, ENSG00000232208, ENSG00000232663, ENSG00000289914, AL928921.1, AL357140.4, PGAM1P11, KIF1B, RNU6-37P, AL139424.3, ENSG00000238199, MIR6730, CFAP107, PRDM2, DDI2, ENSG00000234607, ENSG00000236698, LINC01654,
AKR7A3, EIF4G3, ZNF436, PNRC2, RCAN3, NCMAP, ENSG00000264443, AL050344.1, AL031432.1, MAN1C1, OSTCP2, ENSG00000230833, AL353622.2, SNORA73B, SNORA73A, AL136115.2, CCDC28B, LOC105378644, ZMYM4-AS1, CLSPN, CFAP97P1, AL354702.2, GJA9, ENSG00000274944, PABPC4,
SNORA55, FOXJ3, RPS3AP11, TMEM125, ENSG00000236200, MIR6079, ENSG00000226499, TESK2, ENSG00000288208, ENSG00000291138, CYP4A44P, RPL21P24, ENSG00000226133, AL391844.1, ELAVL4, CDKN2C, RNU6-877P, EPS15, AC104170.2, SLC25A6P3, GAPDHP51, RNA5SP48, PDCL3P6, NDC1, ENSG00000225183,
CDCP2, ENSG00000237173, PARS2, RPL23AP85, C8A, OMA1, AL035411.3, ENSG00000283445, HSD52, ENSG00000238242, LOC101926964, NFIA, PATJ, ENSG00000271200, KANK4, LINC01739, AL162400.3, LINC00466, ROR1, RPL19P3, AL445205.1, ENSG00000234784, AK4, PDE4B, GADD45A,
DIRAS3, SGO1P1, CTH, ZRANB2-DT, LOC105378798, ENSG00000230863, ACADM, ASB17, AC092813.1, ST6GALNAC5, MIR7156, MIGA1, RNA5SP21, PTGFR, ENSG00000288822, PRKACB, SYDE2, DDAH1, ENSG00000267561, LMO4, ENSG00000270507, ENSG00000234518, ENSG00000284637, AC093423.2, RNU4-59P,
H3P3, DIPK1A, MTCO3P21, ENSG00000234099, MTND3P21, RPL21P26, LOC105379825, RNU4-75P, RNU6-1318P, ENSG00000241073, ENSG00000224685, AC093157.2, ENSG00000271277, AC099567.1, ENSG00000285981, NTNG1, MIR7852, FNDC7, CLCC1, GNAI3, ENSG00000290117, ENSG00000235045, ENSG00000224927, AHCYL1, RBM15,
ENSG00000273373, LAMTOR5, LAMTOR5-AS1, ENSG00000283999, LRIF1, CEPT1, DRAM2, AL355816.2, CHI3L2, DENND2D, CHIAP1, ENSG00000227179, RNU6-151P, KRT18P57, KCND3-IT1, LOC124904812, RNU7-70P, ENSG00000228040, MTND5P20, AP4B1-AS1, MRPL57P1, CD2, AL358072.1, REG4, CD160,
POLR3GL, ANKRD34A, HJV, CHD1L, PDE4DIP, VPS45, ANP32E, RNU2-17P, GOLPH3L, RPS27AP6, MINDY1, VPS72, AL391069.1, MIR554, AL589765.4, AL589765.6, AL450992.3, AL589986.1, FLG-AS1, ENSG00000237008, ILF2, INTS3, AL513523.4, RNU6-121P, RNU7-57P,
PMVK, AL451085.1, ENSG00000225082, GON4L, LOC124900449, MIR9-1HG, METTL25B, INSRR, NTRK1, CD1D, ENSG00000227295, OR6K2, OR6K6, DUSP23, CFAP45, RNU4-42P, RRM2P2, FCRLA, RGS5-AS1, RNU6-171P, Metazoa_SRP, ENSG00000238022, MGST3, ENSG00000215838, POGK,
ENSG00000229612, AL135926.2, SELL, ENSG00000232959, KIFAP3, LOC646804, FMO2, AL021026.1, FMO1, SRP14P4, MYOCOS, LOC124900454, DNM3, DNM3-IT1, C1orf105, ENSG00000225591, RPS26P12, LOC100129734, AL136114.1, RASAL2, OVAAL, ENSG00000228918, ENSG00000227181, RPS3AP8, AL137800.1,
ENSG00000238061, IVNS1ABP, GS1-204I12.4, RNU6-1240P, ENSG00000288562, LINC01036, CLPTM1LP1, RGS21, ENSG00000228687, RGS2-AS1, F13B, RPL24P5, PTPRC-AS1, RIDAP1, KIF14, CAMSAP2, KDM5B, KLHL12, ENSG00000231547, SNRPE, ENSG00000237848, LOC124900453, LOC124900428, ENSG00000287432, RASSF5,
IL20, CDCA4P3, AL137789.2, CD34, AL590138.1, AL034351.3, PPP2R5A, RPL23AP18, AL360091.3, KCNK2, LINC00210, RRP15, ENSG00000223375, RAB3GAP2, XRCC6P3, ENSG00000226211, AL929091.1, LOC124900425, CNIH4, AL596330.2, LBR, ENAH, ZNF678, AL670729.2, LINC02815,
TMEM78, RNA5SP78, LINC01737, AGT, C1orf198, EGLN1, ENSG00000225486, RAC1P7, ENSG00000236244, AL355472.3, LINC01354, ENSG00000288760, LNCATV, LINC01348, GGPS1, ENSG00000270710, AC093426.2, AL359918.2, HNRNPA1P42, PLD5, AKT3, AL590483.2, ENSG00000289439, RNU6-999P, SCCPDH,
ENSG00000227953, ENSG00000223519, OR2L5, PGBD2, DDX20P1, AKR1C3, AKR1C4, AKR1C7P, RN7SL445P, SDCBPP1, LOC105376387, GATA3, GATA3-AS1, ENSG00000272436, CAMK1D, ENSG00000289395, RNU6ATAC39P, ENSG00000228330, PHYH, SEPHS1, ENSG00000289585, BEND7, FAM107B, MEIG1, AC067747.1,
SLC39A12-AS1, ENSG00000235020, DNAJC1, RNA5SP304, KIAA1217, RN7SKP220, LINC00836, MPP7, ENSG00000282996, WAC, ENSG00000232624, RPL21P93, MAP3K8, DDX10P1, RN7SL825P, ENSG00000229878, RN7SL847P, AL353600.1, RPL23P11, PARD3, ENSG00000232525, ENSG00000271335, LOC105378268, LINC02632, ENSG00000270552,
ENSG00000223910, ENSG00000226808, LINC02658, LINC00841, ENSG00000270767, ENSG00000270258, ENSG00000243349, ENSG00000277757, LINC00842, BMS1P7, ARHGAP22, HMGB1P50, ENSG00000226389, ASAH2, ENSG00000231588, CSTF2T, PHYHIPL, AC026391.1, ANK3, ARID5B, ENSG00000289834, MRPL35P2, LOC124902439, CTNNA3, RNU6-1250P,
ENSG00000237141, RN7SKP202, RPL26P29, DNA2, RPS3AP37, RNU6-697P, VPS26A, AC016821.1, MTND1P20, PSAP, ASCC1, ANAPC16, MCU, ENSG00000215086, ANXA7, ENSG00000226253, ENSG00000232342, AC063962.1, ENSG00000237882, ENSG00000227271, ENSG00000236797, ENSG00000272692, AC010997.5, ENSG00000271985, ENSG00000229616,
TSPAN14, ENSG00000231060, NRG3, AC069540.2, TNPO1P1, LIPA, IFIT3, IFIT5, LINC02653, AL365434.1, TNKS2, TNKS2-DT, ENSG00000286795, CEP55, RNA5SP323, RPS3AP36, RNU2-43P, TRIM8, ENSG00000213061, PTGES3P4, RPEL1, SH3PXD2A-AS1, RNA5SP326, MIR548E, GPAM,
LOC103344931, AL158212.5, HABP2, PLEKHS1, TRUB1, EMX2OS, SLC25A18P1, INPP5F, DMBT1, ENSG00000288757, EDRF1-DT, FANK1, AL589787.2, LINC01163, LINC01164, AL450307.1, JAKMIP3, EPS8L2, ENSG00000230080, PHLDA2, OSBPL5, OR7E12P, ENSG00000289468, TRIM68, OR52Z1,
ENSG00000229093, ENSG00000290653, OR52B5P, OR52N4, GVINP1, ZNF143, ZNF143-AS1, USP47, LOC124900312, RRAS2, PIK3C2A, MRGPRX3, SAA4, GTF2H1, RNA5SP335, LOC124900310, LINC01495, LOC105376588, RNU6-783P, ANO3, LINC02742, DCDC1, IMMP1L, EIF4A2P5, ENSG00000227160,
ENSG00000241950, AC113192.3, ENSG00000255169, NAT10, CIR1P3, EHF, ENSG00000254562, AC044839.2, AC024475.1, ENSG00000243802, CELF1, ENSG00000254801, OR4A15, OR4C16, OR5M7P, LOC100129607, LINC02735, SSRP1, TIMM10, LPXN, ENSG00000280010, ENSG00000255265, FAM111A, FAM111A-DT, LOC100422399,
STX3, MS4A4A, MS4A8, PRPF19, TMEM109, RN7SL23P, TMEM258, FEN1, MIR611, BEST1, AP003306.1, AP003306.2, B3GAT3, SNORD28, SNORD25, SNORD27, SNORD26, SNORD30, LOC124900306, SLC3A2, SNHG1, SLC22A24, RNU6-45P, LOC102723878, AP003774.1,
RN7SL309P, RNU4-39P, RBM14, RBM14-RBM4, ALDH3B2, ENSG00000285537, PPP6R3, MRGPRD, PPFIA1, ENSG00000289074, ENSG00000254924, ALG1L9P, LRRC51, LOC401703, AP002892.2, UCP3, AP001922.6, UVRAG, RNU7-59P, GAB2, COPS8P3, AP002768.1, RAB30, C1DP5, AP000873.4,
ENSG00000255311, DLG2, TMEM126A, ENSG00000254502, EED, ENSG00000280339, AP005436.1, AP005436.2, ENSG00000255486, CHORDC1, ENSG00000280367, ENSG00000233737, SMCO4, SRSF8, LOC107984377, CEP57, CCDC82, ARHGAP42, ENSG00000255504, RNA5SP535, LOC124902739, ENSG00000256035, MMP12, DYNC2H1, ENSG00000284715,
SMARCE1P1, SLC35F2, NPAT, ATM, ENSG00000254890, ZC3H12C, AP003973.4, DIXDC1, ENSG00000214264, ENSG00000255231, LINC02762, RPS29P19, RNU6-1107P, RBM7, C11orf71, ENSG00000255663, NXPE2, TMPRSS13, ENSG00000240970, ENSG00000254428, USP2-AS1, TLCD5, SORL1, SORL1-AS1, RNU6-592P,
CRTAM, VWA5A, OR10D3, OR8G3, ENSG00000255315, ENSG00000254941, LOC105369591, RPL35AP26, DCPS, KCNJ1, ARHGAP32, ENSG00000240121, ENSG00000274197, SNX19, ENSG00000254442, LINC02706, ENSG00000255327, AP003062.2, LOC105369595, WNT5B, ENSG00000271500, AC005343.1, DCP1B, AC005342.1, ENSG00000256769,
FOXM1, RHNO1, PARP11, DYRK4, AC006063.2, ENSG00000224906, C1S, LPCAT3, FAM66C, DEFB109F, ENSG00000288954, RPSAP51, ENSG00000256661, TMEM52B, ENSG00000255958, TAS2R7, TAS2R12P, TAS2R13, ETV6, AC022276.1, ATF7IP, AC007655.2, AC007655.1, EPS8, ENSG00000255892,
PLEKHA5, AEBP2, SLCO1A2, IAPP, GYS2, RNU1-149P, RPS27P22, RASSF8-AS1, AC092747.1, REP15, FAR2, LOC100420186, FGD4, AC046130.1, AK6P2, ENSG00000289310, RNA5SP360, MIR7851, ENSG00000257164, LINC02402, TMEM117, SCAF11, MIR4494, ENSG00000257433, OR8S21P,
SPMIP11, RNU6-940P, SPATS2, BCDIN3D, LINC02395, RACGAP1, SMARCD1, LIMA1, TMT1A, ENSG00000289695, ENSG00000257649, KRT7-AS, AC068888.2, CISTR, ENSG00000277994, CBX5, RPS26, AC034102.3, NACA, R3HDM2, RNU6-879P, R3HDM2-DT, AVIL, TAFA2, RNU6-399P,
ENSG00000258117, ENSG00000290896, AC135279.4, RPL21P18, MIR6502, ENSG00000256077, ENSG00000251301, PSMC6P2, NUP107, LOC100507250, SLC35E3, ENSG00000257818, RAB3IP, MYRFL, AC089984.1, ENSG00000257113, AC090502.2, ATXN7L3B, GLIPR1L2, RPL7P43, AC124784.1, ENSG00000257835, ENSG00000289040, MIR618, PPFIA2-AS2,
LOC107984536, ENSG00000289369, AC010201.1, AC009522.1, LINC02392, LINC00615, EPYC, LUM, CLLU1-AS1, LOC105369908, SOCS2, CRADD, RN7SL630P, MIR5700, SNRPF, SNRPF-DT, RMST, ENSG00000273942, ENSG00000274230, ENSG00000275231, ENSG00000277081, ENSG00000271177, MYBPC1, RNU6-101P, STAB2,
AC025265.2, CHST11, AC079385.3, SART3, ISCU, RNU7-169P, UNG, ENSG00000256351, RN7SL441P, PPP1CC, CUX2, ERP29, AC073575.2, MIR1302-1, AC009803.2, LOC124900323, RPL21P105, TAOK3, NRAV, OASL, P2RX7, LOC124903037, RNF34, MORN3, MTRFR,
CDK2AP1, AC068790.7, AC068790.5, AC068790.6, RNU6-927P, ENSG00000256128, AC079949.1, AC079949.6, AC108704.1, ENSG00000279193, AC026336.3, ENSG00000222438, ENSG00000280002, ENSG00000279993, AC138466.3, FAM230C, RNU6-76P, AL137001.1, ENSG00000226352, CRYL1, RNU2-7P, EEF1AKMT1, SAP18, LOC124900339, RNY3P4,
RPLP1P13, ENSG00000196593, LINC00566, LOC101927375, PSPC1P2, ENSG00000218198, ENSG00000223460, ENSG00000122043, KATNAL1, LINC00426, AL161893.1, ANKRD26P4, FRY, AL138708.1, N4BP2L1, AL138820.1, AL139383.1, LINC00457, ENSG00000228825, ENSG00000226161, RPS12P24, TRPC4, RNY3P9, ENSG00000229473, MIR3168,
ENSG00000238189, NRAD1, TSC22D1, ENSG00000225727, ENSG00000170919, SIAH3, LCP1, AL139801.1, AL359880.1, AL157369.1, SUCLA2, NUDT15, ENSG00000287599, ENSG00000235957, ENSG00000277752, RPL34P26, RNU6-65P, UTP14C, ENSG00000285323, CKAP2, LINC00558, MTCO2P3, ENSG00000197991, LINC02339, LOC105370232,
AL158038.1, ENSG00000229249, ENSG00000226370, AL356413.1, SLITRK6, AL445242.1, AL138955.1, ENSG00000286334, ENSG00000229918, GPR18, ENSG00000214051, OR11H12, OR4Q3, OR4K5, RNASE3, RNASE7, ENSG00000258557, TRAV24, TRAV28, TRAV33, TRAV34, TRAV38-2DV8, TRAJ34, TRAJ33, TRAJ32,
TRAJ22, TRAJ21, TRAJ20, TRAJ14, TRAJ8, TRAJ7, AC243965.2, HAUS4, MIR4707, ENSG00000279656, ACIN1, C14orf119, ZFHX2, FITM1, STXBP6, ENSG00000257976, LINC02293, RNU6-864P, ENSG00000257523, AL356756.1, SYF2P1, DTD2, ENSG00000203546, RNU6-7, RNU6-8,
AL161665.2, AL136298.1, RPL12P6, ENSG00000258493, RPS3AP4, MIR4503, AL121790.2, ENSG00000200385, ENSG00000258948, ENSG00000258591, MIA2, LOC124900349, RNA5SP384, ENSG00000214900, L2HGDH, DMAC2L, ENSG00000258711, ENSG00000258537, LINC02331, CNIH1, ENSG00000289523, LGALS3, RPL34P28, AL158801.3, TBPL2,
ENSG00000271484, PELI2, AL138995.1, RPL36AP1, ENSG00000258776, ENSG00000258592, CCDC198, AL049838.1, PSMA3, AL132989.1, AL139021.1, RPL31P4, HIF1A, SGPP1, SYNE2, ESR2, AL161756.1, RPPH1-2P, MAX, ENSG00000259078, RDH11, ZFYVE26, ENSG00000287385, ACTN1, SLC39A9,
ERH, COX16, SYNJ2BP, SYNJ2BP-COX16, ADAM21, ENSG00000258571, ZFYVE1, PSEN1, ENTPD5, LIN52, ENSG00000258769, NPC2, ENSG00000279594, IFT43, RPL22P2, HISLA, SPATA7, PTPN21, AL121768.1, FOXN3, FOXN3-AS1, AL096869.3, TTC7B-AS1, TTC7B-AS2, TC2N,
ENSG00000259020, LGMN, LINC02833, RNU6-1258P, MIR4506, DICER1, LOC124903372, ENSG00000259084, ENSG00000275033, ENSG00000258788, RNU2-33P, AK7, VRK1, RPL3P4, ENSG00000234648, ENSG00000271198, SNORD113-8, ENSG00000225746, SNORD114-17, SNORD114-18, SNORD114-31, LOC124903422, ENSG00000223403, RNU6-790P, HSP90AA1,
RPL21P12, RPS26P49, AL583810.2, ELK2AP, IGHVII-15-1, IGHV3-25, IGHV3-43, IGHVII-49-1, IGHV1-58, IGHV3-76, ENSG00000259490, ENSG00000258628, ENSG00000279628, ENSG00000290326, PDCD6IPP1, ENSG00000278541, ENSG00000259905, SNORD115-48, PDCD6IPP2, ENSG00000261628, MTMR10, AC079203.2, ENSG00000278582, ENSG00000252425, ENSG00000231409,
ANP32AP1, NUTF2P6, ENSG00000175779, LINC02915, KNSTRN, SUMO2P15, CHP1, OIP5-AS1, OIP5, NUSAP1, LTK, JMJD7-PLA2G4B, JMJD7, GOLM2, RNU6-1108P, ENSG00000259304, SHF, AC051619.8, LOC124900370, ENSG00000279014, SLC28A2-AS1, AC051619.11, RNU6-953P, ENSG00000259354, ENSG00000179362,
SNORA41B, BLOC1S6, ENSG00000260170, AC068722.2, SLC12A1, SHC4, EID1, AC022306.2, DTWD1, FAM227B, RNA5SP395, AC020891.1, ENSG00000259296, AC090971.5, ENSG00000259301, UNC13C, CCPG1, PIERCE2, ENSG00000261265, AQP9, AC090515.5, ENSG00000259657, BNIP2, AC009654.1, AC037433.1,
RORA-AS2, ENSG00000289571, AC103740.2, AC091231.1, RNU5B-1, SNORD13E, MIR4312, ENSG00000259265, AC026992.1, PAQR5, ENSG00000245750, KRT8P9, SENP8, ENSG00000271072, MIR630, PPIAP46, LOC124900366, ENSG00000260103, CLK3, LOC124900369, ENSG00000260815, MIR3713, RCN2, RN7SL278P, AC090181.2,
ENSG00000259722, LOC105370906, AC090260.1, IDH3A, ENSG00000279235, ENSG00000259461, ENSG00000259692, EFL1, SAXO2, WHAMM, LOC124900361, AKAP13, ENSG00000259544, AC021739.2, KLHL25, MIR548AP, DET1, ENSG00000173867, RNU7-195P, AC013391.2, AP3S2, ENSG00000214433, FURIN, SV2B, AC091544.4,
ENSG00000259064, ENSG00000287328, AC012409.1, ENSG00000251209, LINC02251, AC022523.1, MIR4714, ENSG00000259579, AL031716.1, AL133297.1, LOC105371046, LINC00254, ENSG00000289722, PAM16, UBN1, C16orf89, METTL22, ENSG00000279357, RPL21P119, ENSG00000261617, AC012178.1, MTCO3P24, MTATP6P24, NUBP1, ENSG00000289073,
GSPT1, ENSG00000241932, MRTFB, AC138932.5, RPL15P20, AC009152.3, LOC124903658, SYT17, ANKS4B, LOC105371123, AC005632.5, ENSG00000290675, UBFD1, EARS2, RBBP6, AC002331.1, KDM8, RNY1P10, ENSG00000271495, ENSG00000284649, ZNF689, ENSG00000289491, ENSG00000278885, FRG2KP, ENSG00000259874,
ENSG00000260590, AGGF1P4, ENSG00000282946, EIF4BP5, LONP2, LOC105371240, SYNAGE, RPL34P29, CNEP1R1, LOC107984901, CHD9NB, CHD9, MPHOSPH10P1, FTO, ENSG00000280392, ENSG00000245694, CES5A, AC007495.1, AC092140.1, NUP93, SLC12A3, ARL2BP, CX3CL1, AC092125.1, AC040174.2,
LRRC36, AC020978.7, ENSG00000241334, FCSK, SNORD111, SNORD71, HP, LINC01572, ENSG00000261227, RFWD3, ZNRF1, RPS4Y1P1, AC009054.1, MIR4719, RPS3P7, ENSG00000279378, AC022166.2, ARLNC1, ATMIN, ENSG00000260213, BCO1, ENSG00000280182, ENSG00000197943, AC009063.3, USP10,
KIAA0513, ENSG00000270313, LINC02188, FBXO31, MVD, SNAI3-AS1, ANKRD11, LOC128462377, VPS53, INPP5K, PITPNA-AS1, DPH1, ENSG00000279040, PAFAH1B1, ARRB2, MED31, C17orf100, TNFSF13, AC016876.3, SNORA48, WRAP53, TP53, DNAH2, ENSG00000266824, AC118755.1,
HUPCOS, AC015908.2, ENSG00000289964, DNAH9, RPL21P122, RNU11-2P, ENSG00000263648, ELAC2, PMP22, ENSG00000179277, ENSG00000233979, COPS3, PRPSAP2, ENSG00000289213, ENSG00000263934, B9D1, MAPK7, RPS2P46, AC004448.1, AC025627.1, ALDH3A2, ENSG00000225014, ENSG00000226521, ENSG00000290430, SPECC1P2,
LINC02693, ENSG00000266673, ENSG00000266885, ENSG00000263433, SYPL1P2, LYRM9, ENSG00000266202, AC061975.7, VTN, SPAG5, ENSG00000227543, RAB34, RPL23A, RNU6-1034P, AC104996.1, TMIGD1, ENSG00000290928, ATAD5, RPS17P3, NF1, EVI2B, AC005899.8, ENSG00000264458, MYO1D, MYO1D-DT,
H2BN1, AC022903.2, AC004223.4, ENSG00000267315, AC015911.2, LOC100287808, PCGF2, RPL23, SNORA21, CDK12, MIR6866, SMARCE1, AC004231.3, KRT12, KRTAP3-1, KRTAP1-5, KRTAP2-3, KRTAP29-1, AC099811.5, MIR548AT, AC107993.1, PSME3, PTGES3L-AARSD1, RUNDC1, PTGES3L,
RPL21P4, BRCA1, NBR1, ENSG00000267002, ENSG00000267340, ETV4, FAM215A, AC015936.2, HEXIM2, ENSG00000224505, AC003070.1, MAPT, KANSL1, AC002558.2, OSBPL7, AC036222.2, LOC124904151, HOXB8, B4GALNT2P1, LINC02075, ENSG00000249838, MRPL27, EME1, ANKRD40, ENSG00000263096,
AC015912.1, SCPEP1, AKAP1, AKAP1-DT, MSI2, AC015813.1, MIR454, ENSG00000241913, SCARNA20, PPM1D, RPS10P26, MARCHF10, MIR633, AC005828.4, RNU6-288P, ENSG00000270714, RNU7-115P, RGS9, APOH, ENSG00000284242, ENSG00000279880, ABCA5, MAP2K6, ENSG00000267653, ENSG00000267170,
LINC02097, ENSG00000227036, SDK2-AS1, LINC00469, ENSG00000234721, AC125421.2, AC137735.1, ENSG00000288006, RNU6-362P, AC022211.1, GRB2, MIR3678, H3-3B, SRP68, UBALD2, RPL7P49, AC015802.3, CYGB, AC015802.5, RNU4-47P, AC124319.2, BAHCC1, SIRT7, ASPSCR1, LINC01970,
NARF, NARF-AS2, AC130371.1, ENSG00000176912, ENSG00000132204, LOC105371956, IGLJCOR18, DLGAP1, DLGAP1-AS3, ENSG00000279885, AP005202.2, RN7SL282P, NDUFV2-AS1, AP006219.3, AP005229.2, AP001269.4, ENSG00000267076, PSMG2, SPIRE1, RNMT, MC5R, ENSG00000267150, ROCK1, AC015878.2, ESCO1,
AC106037.3, AC027449.1, RPS4XP18, RBBP8-AS1, RNU6-435P, AC074237.1, TTR, CCDC178, NOL4, AC104985.1, ENSG00000280406, ZNF397, MIR3975, ENSG00000267456, KIAA1328, LOC105372069, MIR924HG, LOC101927857, ENSG00000289833, KC6, SETBP1, ENSG00000267097, ENSG00000266988, SLC14A1, RNY4P37,
MTCO2P2, AC120349.1, ENSG00000266905, DYM, AC100778.1, AC100778.4, ENSG00000264971, C18orf32, AC100778.2, AC100778.3, MIR1539, ENSG00000267591, RNA5SP458, SKA1, MRO, SMAD4, DCC, TCF4, LINC-ROR, AC027097.2, AC090236.2, MIR3591, MIR122, ALPK2, LINC03110,
RN7SL342P, LOC100421385, RNU6-116P, AC105094.2, SERPINB12, SERPINB7, SERPINB2, LINC00305, AC110597.3, SOCS6, LINC01909, NETO1, AC009704.3, CNDP2, AC134978.1, AC091027.2, SALL3, AC125437.1, FZR1, PIP5K1C, APBA3, MRPL54, CHAF1A, MIR6790, SLC25A23,
RPL7P50, TIMM44, AC010336.8, ENSG00000275787, ENSG00000196605, ENSG00000167807, FDX2, KEAP1, AP1M2, LDLR, RNA5SP467, ENSG00000256210, TPM4, AP1M1, AC020911.3, MRPL34, COLGALT1, RNA5SP468, FKBP8, KXD1, COMP, ENSG00000267178, AC011477.2, LOC105372316, AC005381.1,
AC079466.2, VSTM2B-DT, ENSG00000267662, LINC02841, CEBPG, GARRE1, ZNF302, ENSG00000279329, FFAR2, SBSN, ZNF529, ZNF529-AS1, ZNF420, AC010632.1, ZFP30, AC011479.4, ACTN4, MIR4530, ENSG00000224476, LINC01480, CEACAM21, AC243960.1, LIPE, ERCC1, SNRNP70,
FUZ, VRK3, ENSG00000287001, MIR8074, AC008750.4, ZNF614, ZNF432, AC011468.5, ZNF841, ENSG00000268015, VN1R99P, ENSG00000269118, VN1R6P, SEPTIN7P8, ENSG00000238150, CACNG7, AC245884.10, AC245884.8, EPN1, VN1R106P, ZNF583, ZNF667-AS1, TPRG1LP1, ZNF587, AC113607.1,
COLEC11, RNU6ATAC37P, ENSG00000236790, ENSG00000225642, KIDINS220, RPL30P3, LOC124900536, RRM2, AC092687.3, RNU6-1081P, ROCK2, RNU6-961P, RN7SL140P, AC023137.1, AC012506.2, ENSG00000235497, ASXL2, ENSG00000231655, AC013472.2, TMEM214, GALNT14, SLC30A6, SLC30A6-DT, ENSG00000286415, ENSG00000228262,
EIF2AK2, ARL14EPP1, ENSG00000289545, ENSG00000290100, ENSG00000227028, LINC01913, COX7A2L, ENSG00000232696, AC016722.1, MIR4431, LOC105369165, CHAC2, ENSG00000231334, PRORSD1P, RNU6-775P, RNA5SP95, RNU6-1145P, COMMD1, RPS20P9, RPL11P1, SLC1A4, AC012370.1, PPP3R1, PPP3R1-AS1, ENSG00000283586,
TIA1, AC005234.2, ENSG00000289463, ENSG00000233971, RAB11FIP5, AC010913.1, ENSG00000204872, ENSG00000257800, BOLA3-DT, INO80B, INO80B-WBP1, TACR1-AS1, SUCLA2P2, ENSG00000230237, AC016716.2, ST6GALNAC2P1, SUCLG1, ENSG00000289076, ENSG00000235463, AC062037.3, CHMP3, MIR4771-1, RNU6-1320P, ENSG00000287362, ENSG00000238162,
TRIM64FP, TRIM43, ENSG00000230083, GPAT2P2, ATP5F1BP1, MGAT4A, LYG2, LONRF2, ENSG00000226034, RNF149, MIR5696, ENSG00000281162, LOC124908058, ENSG00000279904, CCDC138, ENSG00000233307, AC108463.3, ENSG00000231747, IL1RN, ENSG00000279957, MTND3P10, MTND4P26, MTND4LP14, AC019159.2, LIMS2,
POLR2D, MTND4P27, MTND3P15, MTND4LP15, NF1P8, MTND5P23, MTCO2P18, MTATP6P4, GRAMD4P8, LINC03124, ENSG00000290616, G3BP1P1, MIR128-1, DARS1, DARS1-AS1, ENSG00000229131, QTMAN, LOC100420430, LINC01911, MMADHC, MMADHC-DT, AC104777.1, MIR4773-1, MIR4773-2, FMNL2,
AC012501.2, MTND5P30, MTND4P28, LINC01876, ACVR1, BAZ2B-AS1, ENSG00000230783, AC092153.1, LINC02478, CYP2C56P, AC019197.1, SCN2A, XIRP2, MIR4774, CERS6-AS1, NOSTRIN, DHRS9, KLHL41, ENSG00000234350, DCAF17, METTL8, ENSG00000234061, RNU6-182P, DLX2, DLX2-DT,
ENSG00000213148, RNU6-1290P, MIR1246, MIR6512, IFT70B, ENSG00000237655, ENSG00000227241, PJVK, ENSG00000287149, RNU7-104P, NUP35, AC093639.1, ZC3H15, ENSG00000174325, MFSD6, NAB1, AC006460.1, MYO1B-AS1, ENSG00000233766, ENSG00000232658, SF3B1, RNU6-1029P, MARS2, FTCDNL1, SPATS2L,
ENSG00000244301, RNU6-1206P, ALS2, CDK15, ENSG00000289026, SNORD70B, AC064836.4, MTATP6P17, MTCO3P17, ENSG00000227454, MTND3P17, MTND4LP17, ICA1L, PPIAP68, Vault, ZDBF2, ENSG00000237892, MIR1302-4, C2orf80, AC109824.1, MAP2, ENSG00000237194, RPL6P6, KANSL1L, ENSG00000231017,
IKZF2, AC079610.1, ENSG00000289002, XRCC5, ENSG00000236478, ENSG00000233143, RPL19P5, USP37, CNOT9, AC009974.1, AC068946.3, ANKZF1, ATG9A, DNPEP, ENSG00000280323, ENSG00000288902, ENSG00000233751, MIR4439, COL4A3, RNA5SP121, CCL20, CAB39, AC017104.6, GIGYF2, SPP2,
ACKR3, AC012076.1, ENSG00000202099, ENSG00000235861, AC005104.1, BOK, LOC105373974, DEFB132, TBC1D20, SDCBP2, ENSG00000227663, ENSG00000226608, PRNP, AL121890.5, TMEM230, HSPBAP1P1, ENSG00000182621, AL050403.2, AL158042.1, AL161938.1, ENSG00000271298, AL136460.1, PPIAP17, AL049794.2, SNORD17,
ENSG00000236474, RPS19P1, EEF1A1P34, ENSG00000232675, RIN2, NAA20, CFAP61, AL121759.2, ENSG00000233492, LINC01432, CSTL1, ENSG00000279322, ABHD12, RN7SL594P, MIR3193, BCL2L1, AL031668.1, ASIP, XPOTP1, CDC42P1, MIR644A, NCOA6, ENSG00000235214, EIF6, CEP250,
SCAND1, SAMHD1, RPN2, GHRH, CTNNBL1, AL359555.1, SNHG17, SNORA71A, ENSG00000232493, LOC124900461, SYS1, NDUFB4P10, WFDC13, AL031666.3, CSE1L, CSE1L-DT, RNU6-347P, LINC01524, AL031674.1, ZNF217, AL133335.2, GCNT7, CTCFL, PRELID3B, PHACTR3,
PHACTR3-AS1, FAM217B, CDH26, RPL17P48, PSMA7, ENSG00000130703, ENSG00000229299, ENSG00000231208, CR381670.2, LOC124900471, AP003900.1, AJ239318.1, LIPI, RBM11, ASMER1, ENSG00000280082, MIR99AHG, AP000962.3, CHODL, ENSG00000287612, AP000146.1, LINC00515, MRPL39, AP001442.1, LINC01695,
ENSG00000232855, AF124730.1, LINC00189, KRTAP13-1, KRTAP13-3, AP000254.2, ENSG00000230323, LINC01426, LOC105369306, ENSG00000226054, ENSG00000214889, DOP1B, DYRK1A, ETS2, ENSG00000205622, B3GALT5, AF064860.1, RIPK4, ENSG00000289513, TFF3, AP001476.3, S100B, LOC124905166, DUXAP8, CECR2,
AC007666.2, MIR648, RHEBP3, ENSG00000271275, AC004461.2, ENSG00000215493, AC007731.3, ENSG00000289564, IGLVV-66, PRAME, PRAME-AS, GNAZ, RSPH14, RAB36, KIAA1671, AL022323.5, Z95115.2, AL121885.1, MN1, LOC124905171, RN7SL162P, ENSG00000233010, RNU6-331P, ENSG00000223831, AC004542.1,
ENSG00000232073, Z82217.1, ENSG00000279805, ENSG00000288778, TMPRSS6, DMC1, GTPBP1, TNRC6B, ENSG00000229999, XPNPEP3, DNAJB7, EP300, MIR1281, ENSG00000285531, NAGA, Z99716.2, BIK, ENSG00000224856, PHF21B, BX324167.2, PPARA, TAFA5, Z97192.4, RPL23AP82, AC087428.1,
DNAJC19P4, ITPR1, LOC124906209, ENSG00000224082, MIR4790, YWHAQP10, AC066585.1, OXTR, ENSG00000199815, LOC124900561, ATP2B2, CSTBP1, PPARG, MKRN2OS, ENSG00000290932, AC090948.3, RNU6-822P, AC116096.1, ENSG00000213877, ENSG00000238225, ENSG00000213871, ENSG00000235493, AZI2, ZCWPW2, ENSG00000283563,
AC112211.1, ARPP21, ARPP21-AS1, LOC105377035, PGAM1P3, ENTPD3, CTNNB1, ENSG00000235339, TRAK1, RN7SL567P, ZNF445, ZNF660, ENSG00000224094, FLT1P1, CCR5, ENSG00000251967, ENSG00000289507, RPS27P30, MAP4, CAMP, RHOA, ENSG00000290318, ENSG00000244730, GNAI2, LOC124900563,
LINC02017, ENSG00000240708, LOC124909383, ARHGEF3-AS1, RPS8P5, FAM3D, FHIT, RPL10AP6, CADPS, PRICKLE2, SLC25A26, TMF1, RNU6-1270P, FAM86DP, RN7SL751P, AC099542.1, RBBP4P2, MIR3921, TBC1D23, ENSG00000252989, LINC00635, LINC01215, MYH15, PHLDB2, LOC105374041,
BTLA, CD200R1L, CD200R1, GTPBP8, AC074044.1, MIR4446, GRAMD1C, ZBTB20-AS5, ENSG00000243276, GSK3B, RN7SL397P, AC072026.3, LOC100419755, ENSG00000275348, MYLK, ENSG00000288806, MIR5002, ENSG00000240622, KALRN, KBTBD12, RAB7A, ACAD9-DT, AC097105.1, LOC100420298, ENSG00000289118,
NDUFS6P1, RNU6-789P, SULT1D1P2, ENSG00000214283, AC016252.1, ENSG00000280399, CEP70, ENSG00000249290, RPL23AP41, LRRC78P, RNU6-509P, PAQR9, PAQR9-AS1, AC018450.2, ENSG00000279320, ENSG00000241993, AGTR1, TM4SF4, ANKUB1, RNU6-720P, PFN2, AC117386.2, ENSG00000244541, LINC01214, AC018545.1,
MINDY4B, ENSG00000276055, GPR171, P2RY14, P2RY12, AC092994.1, RPL9P15, MME, TIPARP, RN7SKP177, AC104411.1, KRT18P34, AC092944.3, VEPH1, RSRC1, AC080013.3, SCHIP1, SMC4, TOMM22P6, SI, MTCO3P38, ENSG00000244321, RN7SKP298, AC026353.1, MECOM,
RNU4-38P, MIR6828, RPL22L1, SLC2A2, NCEH1, AC108667.2, LOC124900555, MMACHCP1, AC068759.1, RNU6-681P, LINC02015, LOC105374235, PIK3CA, PIK3CA-DT, AC007620.2, ENSG00000145075, LINC03184, AC012081.1, AC092953.2, ENSG00000205955, ENSG00000234548, CRYGS, ENSG00000197099, EIF4A2, MIR28,
TPRG1, ENSG00000223117, UTS2B, CCDC50, RN7SL447P, LINC02028, RN7SL215P, ATP13A3, LSG1, MIR570, SDHAP2, ENSG00000224614, RNU2-11P, TFRC, RNU6-910P, AC117490.2, ENSG00000225770, RNU6-646P, SENP5, ENSG00000289446, AC016949.1, DRC9, RPL35A, RNU6-621P, CTBP1,
ENSG00000274693, RGS12, MIR95, ENSG00000271057, LOC105369250, ENSG00000250942, CLNK, LOC107986178, ZBED11, ENSG00000288606, NACAP5, NCAPG, GBA3, PPARGC1A, ENSG00000289201, MIR573, ATP5MGP3, SOD3, PI4K2B, SEPSECS, ENSG00000281501, SLC34A2, AC133961.1, ENSG00000248340, IGBP1P5,
AC093689.1, ARAP2-AS1, AC093746.1, RPL21P45, ENSG00000231160, TLR6, UGDH, RHOH, LIMCH1, ENSG00000249216, AC096586.1, LOC124900886, SLAIN2, ZAR1, ENSG00000251111, TMEM165, SRD5A3-AS1, ENSG00000283156, ENSG00000290817, AC097110.1, GNRHR, TMPRSS11D, ENSG00000248122, ENSG00000249472, UGT2B15,
UGT2B10, AC021146.12, ENSG00000251685, UGT2B26P, UGT2B11, UGT2B28, ENSG00000215110, ENSG00000249956, CSN2, CSN1S2AP, ODAM, OPRPN, JCHAIN, RUFY3, RNU6-784P, AC009570.1, LOC643014, ENSG00000289241, G3BP2, CXCL9, CCDC158, CXCL13, ENSG00000248926, ENSG00000249072, ENSG00000266270

Transcription factor: ONECUT2 (one cut homeobox 2)
